CBF4 (AT5G51990) (part 2 of 3)
Arabidopsis thaliana, AGRIS AtRegNet

DAP-seq targets, PMID 27203113, continued:
FUS9, AT5G39630, AT5G57000, AT5G17210, AT1G59535, AT5G02430, APG2, AT1G65385, AT3G51230, AT1G36150, AT5G38210, AT3G16680, AT1G20280, AT5G06110, AT2G17600, AT1G26100, DIT2.1, EXT13, DOX1, AT4G34220, AT1G61667, AT3G05510, AT1G21010, AT1G06760, AT4G11270,
AT5G38990, AT5G64640, AT5G05598, AT3G61410, AT4G34415, GIK, AT1G43140, COPT3, AT1G51610, AT2G18630, ABCG13, AT5G13370, AT2G28330, AT3G45810, RH36, AT5G17847, ALA2, AT2G39920, AT3G29776, AT3G24518, AT3G06880, AT4G26540, AT4G38040, AT5G55410, AT2G41800,
TAS1B, AT2G19200, AT3G24780, AT5G56410, AT5G10946, CSLA02, BGLU36, RGA1, AT3G14170, AT2G02730, SLP2, AT4G16980, AT1G62085, AT3G55430, AT5G53486, APPB1, AT4G39360, SRF5, AT3G57890, AT2G24800, SRS3, SWEET9, AT5G48370, ESC, AUD1,
AT1G69860, maMYB, CA1, CHX25, AT5G41850, URH1, AT5G27930, AT1G60680, RPT4A, AtkdsA1, AT5G52390, AT2G39500, AGL28, AT4G40070, GH9C2, AT3G61826, NUDX26, CXE18, CPN20, SR45a, AT3G52155, AT4G39760, FHY1, AT5G62130, GAUT14,
WRKY27, AT3G23740, AT2G02780, AT3G02910, RAP2.9, PME1, AT5G18740, LAC12, MUR3, AT5G65990, RPS15AD, AT3G32896, AT4G08210, AT3G07090, AT4G30490, AT4G16060, AT3G19970, AT2G35090, EMP1, AT4G22610, FBH1, AT3G47800, AT3G09550, AT3G43220, AT5G16360,
NRAMP2, AT1G07190, AT1G69950, ckl10, PHOT1, AT5G15740, AT5G61495, AT5G54531, AT4G00390, AT5G54990, ARAD1, AT1G02470, AT3G60070, UMAMIT20, CKX2, AT3G42800, AT5G53330, AT3G41761, AT5G66310, AT4G36245, AT2G39000, AT1G79600, AT5G46195, AT3G54240, AT4G15620,
AT5G66910, SPL4, AT5G26730, MTHFR1, NRS/ER, PP2A-2, ALE2, AT59, AT4G32140, AT2G28790, GORK, GASA2, AT5G04550, PHT2;1, AT1G18990, AT3G25700, LHB1B2, AT4G18810, OXA1L, AT3G51360, RPS1, UPL2, AT3G61690, AT5G15870, AT5G21005,
AT5G48655, AT1G27990, AT1G66220, AT4G38640, AT5G39090, PP2-A13, AT4G25660, TT4, AT5G01170, AT5G47420, ACBP5, AT4G16146, AT1G74010, MYB122, AT5G05140, AT1G61760, AT5G62780, AT1G42710, IRX15-L, PAD2, RLP2, GAF1, CDKB1;2, DEAR3, MMZ3,
AT3G62370, AT3G13340, AT2G25790, AT5G52530, AT4G39830, AT1G76360, AT3G62336, ACLA-1, AT4G26460, MYB46, AT4G20310, AT5G45510, AT3G27865, AT3G24710, AT4G12650, AT3G57157, AT5G49530, AT1G29465, AT1G65710, SWI3B, AT1G78560, PS1, AT2G17930, CYCA1;1, AT1G77730,
AT1G47530, AT1G21790, CYP71B31, SYP111, CYP707A2, AT2G01990, AT4G12950, AT1G68140, ASPG1, YSL5, MEF20, AT5G35605, VHA-A1, AT1G57860, CYP705A4, AT5G41620, AAT1, AT3G19500, AT5G44220, AT3G50350, AT3G14390, AT3G15110, AT5G61140, AT5G19850, AT3G19120,
GA1, BBX21, AT2G27700, UGT76E11, AT4G02317, AT3G08636, CAD5, KMS2, PYM, PUM20, AT1G31220, AT4G26940, SSP5, HYD1, SHI, HFR1, UND, AT2G37810, AT3G50940, AT3G60800, ROPGAP3, EDA3, AT3G45910, CLO4, AT3G28450,
ERF15, AT2G13690, AT3G24070, AT1G09490, AT1G16705, ILR1, AT2G14605, AT2G45340, RHS12, AT1G33440, AT3G30460, HSP60-2, AT4G11160, AT5G27370, AT2G05260, PP2-A3, PRMT11, AT3G46345, AT2G13180, CIPK4, AT2G18670, RALFL3, RALFL24, AT1G32650, MDP40,
CYP72A7, AT1G54500, AT5G35860, AT1G30800, BPG2, CYCD4;1, AT3G55680, PPT2, LYM3, AT4G08250, TLP6, AT4G18335, RDR6, AT2G19260, AT3G54510, AT5G54540, CIPK19, AT1G16770, OPT4, AT5G08580, AT1G24220, GAD4, AT1G77932, AT1G70390, AT4G04480,
ATCSLB05, AT5G14090, AT1G20920, MYB114, AT5G52880, AT2G34020, PLDALPHA1, GSTU20, APRR2, AT1G49740, AT4G27840, AT5G51250, AT5G12110, AT4G31136, BRD4, AT1G28570, AT4G23271, AT1G55680, AT2G20590, AT1G05140, AT1G17270, AT2G28605, AT5G56570, GXM2, GPX4,
AT5G09976, DUR3, LOG6, ATSDI1, MIPS3, BEH3, bZIP2, BS1, MAG2, AT4G25250, PK1B, AT1G26240, AT3G25960, AT3G50301, AT5G01790, CYP81D5, AT5G15660, KCO2, PWP2, AT3G15200, AT3G03400, HEN4, UBC1, EXT-like, MSRB8,
TOM6, BGLU31, AT3G50610, COX17, HCF136, AT3G22730, AT5G14080, BZR1, TPR7, AT5G41330, AT3G62810, AT1G24405, AAE17, NHL2, AT3G28950, AT4G14905, AT3G13430, AT5G15220, AT2G19650, AT1G73930, AT5G54920, AT1G58643, AT3G24860, AT1G68960, ABCB9,
PUR ALPHA-1, ZF14, ALY1, AT3G57020, AT1G71840, AT4G19480, AT3G53730, AT3G60730, AT5G53451, SRT1, AT1G20310, AT5G04760, TCP8, AT3G59580, AT3G11890, AT5G27037, AT1G55690, AT1G03390, AT4G39600, AT1G66430, AT1G43667, AT1G70130, LCR49, MIR447c, GATA26,
AT2G29970, AT2G35070, AT2G14245, AT5G12900, AT5G37485, NPC6, AT1G65940, AT5G52840, GAPC2, AT5G56160, EXLA1, AGP23, AT1G18440, SBTI1.1, GA3OX4, AT5G15070, AT2G48080, AT1G15670, AN, AT2G26730, SYP23, AT1G04800, MEF18, MIR848, FAD6,
AT3G07210, MRB1, BAG4, AT1G65070, CK1, RLP13, AT1G29800, GMII, AT4G03460, AT2G01610, AT4G08151, AT5G59732, AT4G33060, OASC, AT3G05610, SETH6, CSN6B, AT4G26830, AT5G64110, AT5G41580, AT3G62560, ROPGEF4, KUP6, AT1G01300, AT4G35370,
AT1G59740, AT5G56990, AT5G46200, AT4G08555, AT1G64890, AT3G59660, AT1G72416, AT4G23030, AT1G19960, G6PD5, AT4G35985, AT5G43690, AT5G01020, SEOa, YAO, ATB' GAMMA, TDR1, AT5G01610, KAT1, AT5G27510, CYP76C6, AT1G17940, AT4G15770, AT1G73020, AT5G50270,
AT5G17830, ROC7, AT2G27660, SHOC1, AT5G66150, AT3G50925, AT1G15680, EMB2219, MAMI, AT4G14746, AT5G11000, AT3G11773, VIIIB, GBF6, HA3, SRO1, AT3G45260, AT3G44620, BGLU3, AT2G26800, AT3G19910, TBL27, AT1G45688, PIP2;5, DI21,
AGP19, AT3G17580, FLC, AT5G42250, NTMC2T5.2, AT3G44380, AT1G24610, ARA12, AT1G02180, GH3.4, AT2G27540, NF-YA10, AT3G47190, AT5G45715, CDPK6, THAS1, AT3G28695, AT4G28160, AT1G12440, AT2G37555, RLK1, AT4G09150, AT5G41190, ERD3, AT1G27120,
STN7, AGL15, AT1G28540, WIP4, AT4G22870, ASL5, AT3G05560, LBA1, AT4G22460, AT5G20970, AT3G60318, AT5G02970, HVA22J, APK4, GTR1, AT5G11225, AT1G54420, AT5G18260, AT1G68400, M10, RCI3, AT5G05800, AT5G22540, AT4G14740, AT2G28120,
AT1G18265, AT1G80960, AT5G24320, CYP71B25, GEX3, TFIIB, AHP2, AT2G32070, CYTOSLEEPER, AT2G16360, AT5G60820, AT3G48510, AT1G22350, AT4G21300, RCAR1, RAB28, BB, LOX5, ATL2, SIP1, AT3G28918, BRU6, TRM25, AT1G80250, GIS2,
AT2G42247, AT2G32430, AT4G01640, AT3G22250, BETA-VPE, BSK6, AT3G27809, DRNL, AT2G14220, CLE6, SCPL7, AT5G23330, AT4G40065, AT3G12470, AT4G18680, MTM1, GID1A, AT4G33110, AT2G26840, ILP1, HOL2, AT5G60680, SRF8, DRT112, CSLB04,
PERK8, ADAP, AT1G73066, ABCB24, AILP1, SPD1, AT3G02400, AT1G72100, AT5G49600, AT5G21110, Cpn60alpha2, AT3G16760, SYP21, AT3G06035, AXR1, AT5G60990, AT4G02410, AT2G35580, PRR3, AT1G29470, AT5G51880, AT1G54860, AT1G78640, AT1G16905, PEX12,
AT2G34450, CRK32, AT3G63020, AT4G33150, AT5G01595, ERD5, AT5G64550, AT5G62360, GRP14, AT1G19310, AT1G73240, RPA2, PMP, TOPP7, AT2G01023, TOM20-4, PUT2, AT1G61740, LON2, AT4G17800, NHL1, AT4G11876, AT5G28052, AT2G23840, AT2G30830,
WIP3, AT5G16740, AT5G14050, OPR2, AT5G17840, AT3G03320, AT1G49580, AT5G44400, AGP41, AT1G24320, AT5G38240, AT3G59370, ckl7, AT1G16810, AT2G25697, AT1G70360, AT4G18000, AT2G33705, AT1G76880, SLAH2, ABCA8, NAC075, AT1G14390, AT5G11020, CYP72A15,
AT4G32800, AT3G33225, AT4G16140, AT3G01175, CYP86C1, AT4G22110, ESR1, AT2G05753, AT5G50860, AGF1, sks17, AT5G43150, AT1G79740, RTFL19, PPX1, PDV1, AT4G05630, AT3G24480, AT1G03720, AT5G58520, AT3G59160, BMY3, MIR166b, AT5G03130, AT4G15040,
AT1G27640, ABCG41, AT5G16210, AT4G20970, SCPL11, AT1G05860, AT3G17365, AT4G21903, AT1G50290, PUB43, CSLD2, MGP1, AT1G67328, AT1G17500, AT3G48440, UBP1, RABA5E, BSK4, MYB29, PMSR2, AT5G51190, AT2G25210, GATA14, AT5G13310, AT4G22360,
AT4G28200, AT4G31960, AT4G35025, AT5G23840, AT5G44710, ZIP1, ARI8, AT5G58375, AT5G63820, APS4, PK3, RPK1, MIR169l, AT3G60050, AT3G13480, CWINV2, ATCS, PMSR1, AT1G52565, AT1G48150, AT1G24530, PP2-B6, BIL4, AT3G58000, AT5G25290,
FH6, EDL3, ZIP8, CYCP4;1, NUA, AT4G19400, AT4G17650, AT2G11910, MEKK1, AT4G16880, ICME-LIKE1, AT4G13996, AT2G14070, CIPK12, ORP4A, AT5G44980, AT5G25280, AT2G39870, AT5G67385, AT1G77405, BSK10, YAB5, AGD6, AT5G59610, AT5G42440,
ROF1, AT5G10900, AT3G12900, ALN, TTL1, HEME2, LBD7, AT4G15660, AT4G10695, AT5G03390, AT3G53820, AT3G50695, AT1G23560, AT1G72840, AT5G60380, COR15A, AT1G52905, AT1G55964, TRM15, AT3G44950, AT1G80060, MOL1, NMNAT, AT1G58420, ACD2,
CRK19, AT3G17675, AT5G07980, AT5G42910, CYP705A20, PH1, AT1G62730, AT3G46730, AT5G38393, AT3G12970, MYB14, EER5, BGLU9, IAA5, AT4G03566, AT5G24570, AVA-P2, MYB57, AT1G67050, AT5G39785, PMT2, AT5G51440, AT1G63640, AT5G42570, AT2G17880,
SAT32, HSP70, AT3G43180, HSP81-2, AT4G20190, AT3G62988, AT4G04190, AT3G07250, AT2G47870, UGT73C7, SHV2, AT3G60965, AT5G06700, RMA1, AT1G77830, AT5G19670, AT5G14580, TOC64-III, AT1G47660, AT3G44093, NAD-ME2, RSH4, AT3G57250, AT5G51520, AT2G19385,
AT2G26695, MYB87, AT1G28680, FTM1, HXK3, AT1G09750, AT1G12890, AT2G35765, AT1G05660, AT5G01200, AT2G35460, AT1G67750, YLS2, AT2G34370, SS3, ERF53, G18E, ARA-2, FLA1, AT1G22910, AT5G28300, AT2G26240, AT1G31080, HAP6, AT1G55365,
AT1G51090, AT3G21120, AT3G50380, FDH, AT4G18570, BCAT3, AT1G20795, AGL95, AT5G02890, HTA7, CPK5, MC2, TCP17, RABC2b, LIG1, LTPG2, AT4G15765, AT4G39020, sks10, AT5G58400, LTL1, AT1G63810, AT1G09920, AT3G08930, AT3G49820,
AT2G28130, AT1G76840, CM3, RPT2b, CKL13, AT2G37140, NLP7, CIA2, MKK7, AT3G23300, SSL3, TLP-3, AT2G18890, GRF12, AT3G49140, GSTT2, MSS3, RAD23A, AT1G08870, AT3G07340, AT5G13590, PDX1.2, E13L3, AT5G20790, AT5G01980,
ARF10, AT2G04290, AT4G19140, AT3G50295, IQD3, AT2G19980, AT1G71780, AT5G17570, RABB1a, VSR1, AT1G16860, AT1G62330, GolS3, AT3G24190, AT2G39360, AT5G56890, PMH2, EIF2 GAMMA, IAA19, AT4G10600, AT5G37540, TRM13, AT5G64343, AT1G75770, PRHA,
EMB2768, UBC9, AT2G44830, AT1G06360, SPL8, AT4G30010, AT5G13030, AT5G07950, AAPT1, HRGP1, AT2G42170, AT3G23420, FBA2, RIC3, AT3G61490, AT2G41730, AT3G60980, AT4G16460, ENODL16, AT5G15700, AT5G19370, GGP1, DOF4.7, RAV2, AT1G72760,
AT2G42490, AT2G25200, APRL4, HB40, PRT1, TOPP9, AT3G53490, AT3G10330, AT1G02405, AT1G54920, AT2G38030, AT3G25670, AGP18, AT5G66800, AT5G54206, AT1G15970, ABCC14, AT1G78450, ATGP4, NAS4, AT3G50800, THO1, PLR1, AT3G44820, ABCG29,
Hop1, MEE23, ALDH2B7, THFS, AT5G25960, AT3G25630, FRS2, EMB1144, AT1G54310, UGT73D1, MAC5C, PKP-BETA1, AT1G79660, AT3G45965, AT4G16935, AT1G02681, AT3G62200, AXR3, AT1G56020, GSTF11, AT5G38440, AT4G08800, AT5G39532, BPM2, AT5G25310,
CYCP3;2, AT3G59200, AT3G07350, AT3G16330, AT1G22730, MEK1, AT1G26762, MT2B, PHS1, PHIP1, AT4G25300, AT2G41130, WRKY23, AT1G59970, AT5G57340, AT1G57610, AT2G32380, AT1G61900, AT4G14780, SGR5, AT2G16710, NRT1.7, NIMIN1, MAPKKK14, CDT1,
AT3G51990, AT5G25210, RIBA2, AT1G10990, EFR, AT1G19470, AT1G08910, AT2G45710, PLL1, WRKY46, AT2G37950, SK1, SHM4, AT2G14846, NPU, AT3G08670, MIR165b, PGIP2, MYB51, AT3G21465, WAVH2, SNX1, STL2P, AT3G49040, AT1G04570,
PRA1.G1, AT3G60490, AT3G58330, AT2G45290, AT4G07965, AT2G25010, AT1G22850, AT2G40050, AT3G07150, AT5G04170, ILA, AT3G51220, MORF6, CYP90D1, AT1G29720, AT2G31940, ProT3, PGA4, UGT78D3, AGL103, PEX3-1, AT3G14580, AT3G04890, AT3G22510, SYP61,
COR413IM1, PDF1.5, PRF5, AT4G28080, AT1G62760, AT2G32560, AT1G30820, ETP2, AT5G02570, AT4G21213, MIR156c, AT5G27345, AT5G58300, AT4G37810, AT3G46850, YUC11, AT2G04280, GH3.1, NTT1, QUA3, AT2G37290, CRK30, AT1G11550, SDG21, AT1G19900,
DWF4, AT1G77260, SOFL1, AT4G38030, AT5MAT, AT5G35830, UNE7, AGL14, AT4G17840, AT1G63040, AT2G36571, AT5G11090, MIR825, LEC2, GHS1, AT2G30300, AT1G33925, PERK10, ATGA2OX1, IRT3, SRS6, AT4G15520, VAP27-2, PP2-A11, AKR4C10,
AT3G25720, AT5G66940, AT3G54390, AT3G15010, AT1G25472, AT3G05450, ISA3, AT5G19890, WRKY29, DGL, AT5G58610, AT1G77010, HB-8, AT3G15480, MBP1, HB24, AAR3, AT2G31600, AT1G15370, NET1C, AT5G59305, APS1, AT4G06744, MIR408, AT5G05320,
SCPL12, AT1G78990, ERF9, AT5G60460, AT3G60300, AT5G50170, SYP32, ABCB1, AGL99, AT4G31010, ML1, EMB2770, AT3G14205, CYP71B14, MYB25, AT3G53560, AT1G77960, AT3G28980, AT4G36580, AT2G01020, AT3G15520, BGLU19, AT4G33040, DDF1, SCPL15,
GBF2, NSH3, AT3G28915, CYP71B22, AT4G01280, AT4G38950, AT1G70880, PRS, ACA3, AT3G07790, AT3G60270, AT1G08315, AT5G46900, AT3G13845, AT4G19830, AT3G09160, MPK11, AT3G10430, LBD33, AT1G29240, Tudor1, FCLY, HBT, RGP1, XYL1,
FAR1, AT1G65920, GSTF10, NCED3, AT1G20800, AT4G13220, CYP81F4, AT1G68030, OFP8, SAR3, PSBO1, FAR5, AT5G57655, AT1G29660, MGH3, PE11, LSH6, AT5G16410, AT4G33900, ARF16, emb2444, AT1G16480, RLP53, ADT1, RLP32,
AT4G29850, AT3G52480, AT1G32740, PHR1, AT3G11150, HIR2, AT5G54585, AT4G15545, AT5G58005, AT1G44790, AT3G45245, EXO84B, AT5G54165, AT4G16563, TLP7, UGT71B5, AT5G16030, AT3G50337, AT3G19550, AT5G51360, AT3G55290, DWA3, AT5G16160, AT1G33840, HSP17.4,
AT3G49230, EDA11, NPX1, YUC7, AT2G38695, JAZ12, AT3G56370, AT5G63280, AT2G33300, AT2G19360, AT4G28140, AT5G54520, AT3G62840, AT1G66480, TPPH, HK3, DAR5, IDH2, AT1G18460, U2.3, AT3G26770, AT1G25400, GC2, LTP, AT4G35730,
AT4G22265, AT5G17720, AT5G48730, AT5G34854, NAC025, AT2G32820, AT3G14517, AT1G09483, AT3G32387, AT3G03770, AT5G54300, AT5G52020, AT5G26260, AT3G57420, AT3G60990, AT3G61721, AT1G44740, SPS3F, AT2G34585, EMB2771, GPDHC1, TRM5, iqd32, AT4G33870, AT4G10390,
AT3G11580, CPSF30, AT2G16450, AT5G66220, AT4G18823, AT3G15470, UMAMIT44, AT1G34060, AT3G27210, AT2G43140, AT5G09711, AT3G58420, AT1G20480, AT4G25310, MEE32, AT3G46385, AT1G63830, AT2G48030, WPP2, AtATG18a, AT4G21930, CYP710A1, AT2G37478, AT1G63430, AT5G43200,
AT2G46170, AT5G15995, AT5G67411, SP1L5, OZF2, CPK33, AT4G36195, KNAT4, AT4G23740, EMS1, AT3G51470, PLAT1, AT5G18210, AT4G32290, AT1G67620, ATX1, DOF2, AT3G02640, AT5G16960, AT1G23940, AT5G41180, AT1G01305, AT2G45040, VFB3, LTI65,
AT5G46025, UGT85A7, TOM3, BKI1, AT5G17900, AT3G23245, AT4G26600, SPDS3, AT1G27700, AT1G21975, AT5G59760, AT1G67570, AT1G58120, RTNLB13, AT3G17800, AT4G35070, AT1G21150, AT1G74820, AT4G13615, FMO, AT5G20060, AT2G22900, AT3G28295, CYP89A5, AT3G60320,
AT4G02910, CSY1, AT3G03890, AT1G64710, AT1G06470, AT5G51150, AT1G58060, AT5G25752, AT3G26782, AT3G50665, AT1G19530, AT1G48340, DMP7, AT5G51140, AT4G31290, GPP1, AT5G18850, AT2G23540, AT3G50860, AT1G68935, HSP101, RHS8, MIR824, AT3G07010, SUC2,
AT3G16780, AT1G25390, AT3G21660, AT2G33160, MCA2, AT4G14060, AT4G31880, GAUT6, PHB1, FD3, TAS3b, RHC2A, ACA2, AT2G34655, PIN3, AT5G08460, AT3G15710, AT1G71350, AT5G14130, TET3, AT1G76185, AT3G44970, bZIP5, DGL1, MYB108,
AT1G59880, AT5G12340, AT5G64572, AT1G76610, FOP1, AT5G14440, AT1G10020, AT2G24615, AT2G21235, scpl48, AT3G46690, AT2G42360, AT4G32860, AT4G24970, AT1G33610, DRP5A, AT4G18630, AT5G60150, LTI30, MYB13, RAS1, PYD4, AT3G45570, AT2G30600, NCED2,
LCR43, AT3G15180, MEE67, AT5G55856, AT4G39570, AT3G05000, AT1G60580, MIR158b, AT1G16950, HMA2, AT3G24420, AT2G25120, AT5G48630, RALFL11, AT5G51590, PDE338, EICBP.B, RAB8C, MSR1, GTR2, CAD9, GLC, AT3G03852, AT3G21900, GRP23,
AT5G55507, p24delta5, AT5G59020, AT4G13110, PAP8, RABA1e, AT2G18620, AT1G66210, RHA3A, AT3G33157, AT1G21326, FRA1, CUL4, AT5G26630, AT3G59840, DPMS2, VFB1, AT3G11405, AT3G51130, FER1, GONST2, RIN3, AT4G17790, PUR7, AT1G28281,
VIP1, AT1G31110, AT2G43110, MYB32, APRR6, AT4G02040, AT2G03360, AT5G56140, AT1G16858, AT4G32924, AT3G32040, bZIP70, PAN, XXT3, AT2G34590, RTFL21, PER64, AT4G18975, AT1G44160, AT1G70000, AT1G69680, AT2G35387, HEMG2, AT1G47470, SFGH,
SCAMP2, ABCA5, AT4G29276, BPA1, CYP707A4, STP1, AT1G47485, JP630, AT5G19315, AT3G51890, AT4G13490, MIR167a, AT3G28770, AT3G04854, AT3G45090, AT5G46820, CYP72A14, OLEO2, AUG4, AT2G12646, WIN1, AT5G63190, AT5G58000, ROS3, SPS1,
ALB4, AT3G23660, AT3G06770, BPS1, HAC5, PSK2, AT5G38750, AT1G29980, SK5, TKPR2, AT5G14840, AT1G01570, AT3G01850, BPM1, iqd15, AT3G51320, AT3G60966, AT1G04150, TBL4, CYP96A15, AT2G17140, AT5G18470, AT3G16840, AT5G01910, LINC3,
SK21, AT1G53450, ERF-1, AT3G58820, AT1G69790, AT2G42550, AT4G36808, UGT71C4, AT4G22160, AT2G15042, CDT1A, AT3G41979, SPHK2, ZAT6, AT2G15318, HIPP27, AT3G25480, SIP4, AT4G17760, AT5G05190, PUP4, AT2G22590, AT4G00870, AT2G04250, AT1G16445,
TZP, PSAT1, CLL2, AT1G24560, AT4G21902, AXS2, CUE1, AT5G62065, TEL2, AT5G52410, AT1G06640, RABA5a, MAPKKK17, AT1G48170, AT2G28480, AT3G47400, RAB1C, AT2G37480, AT2G36860, AT1G26860, AT5G16300, AT1G02270, AT2G33793, CPK15, AT2G35470,
AT1G17345, AT1G18486, AT2G41810, AT3G62000, AT5G01300, AT4G24610, AT4G01400, APC1, AT1G76630, AT5G42850, SAHH2, PAO3, SAUR9, RHON1, VPS11, AT1G70770, LBD25, AT3G19560, GATA5, ABCG12, MKK10, AT4G10270, MAC3A, STZ, AT4G36370,
AT2G04795, NTRB, AT2G17680, AT5G43620, DiT1, AT5G54067, GA20OX3, AT2G36402, AT1G10490, ALPHA DOX2, AT2G47560, AT1G07270, AT5G19485, AT4G16150, AT1G13820, AT4G35240, AT1G04684, BGAL16, AT1G49650, IBR3, AT4G17560, FUS3, AT2G16010, LTA3, AT1G14688,
AT3G55420, CXE20, AT3G09000, LYK3, NET1A, OMTF3, AT1G04930, AT3G11590, PIP2E, AT1G26450, sks4, AT1G01540, AT2G19440, AT3G61020, PAA2, AT3G48550, PSB27, AT1G80290, AT1G29640, HVA22B, AT1G01448, STO, AT3G06520, AT3G10930, SIAR1,
AT4G00030, GlcNAc1pUT2, AT4G28350, SVR1, OPCL1, AT4G34910, AT1G31258, AT5G11070, PUM23, AT4G32120, AT4G08455, RHA1, AT2G24560, AT5G65240, AT3G24840, AT3G62260, AT2G38920, HSL1, AT5G18130, ER, AT1G73200, AT1G33600, AT5G05795, AT1G55928, RECQ4A,
AT4G01530, MIR396a, AT1G78750, CLE25, AT5G62720, AT3G30737, SBT3.3, DAA1, TTG2, ADK1, AT3G56790, AT4G16540, AT5G37730, EHD2, AT5G64090, ATS2, AT1G32763, AMT1;3, AT4G26130, CEP3, AT3G62620, AT5G45630, OCT4, AT3G29515, AT4G28420,
EMB3135, EMB3127, DJ1F, PP7, UBC10, TBL20, AKRP, AT5G38600, AT1G66650, ETC2, PIP5K2, AT1G78070, AT1G56470, AT4G01985, AT3G28270, AT5G19630, CP31B, AT1G44224, AT2G15440, AT2G40116, CRSH, AT2G45600, LAP5, AT4G39520, AT4G32272,
AT5G48560, GDPD4, AT2G33520, AT4G20700, AT5G01881, BZIP28, AT1G80750, AT3G07450, GATL5, HB23, CIPK22, AT5G12270, FBA6, MIR171b, AT1G51970, AT1G66760, RAB18, PIP5K6, AT3G14430, SMO1-1, AT1G16670, ARPN, RRP41, AT5G05530, AT4G00300,
AT1G05310, NUDX1, AT5G62860, AT1G26370, AT1G13350, NOP10, IMPA-9, AT5G67630, AT1G04425, HWI1, AT1G32630, AT5G23700, CER2, MUG2, AT2G21920, AT3G09010, SVP, AT1G55770, nPAP, AT2G15250, RALFL19, AT1G35700, AT2G39620, AT3G62097, COQ3,
AT3G15680, AT4G38552, TBL37, BGLU45, AT2G26511, NRT2.6, ZML1, AT5G67490, AT3G63340, 3xHMG-box2, AT1G11125, AT3G25790, AT1G66475, AT1G19140, DES1, AT2G13960, AT1G47730, AT3G30147, AT3G21360, AT3G60200, AT2G36600, MAPR2, GLT1, SPPL3, AT3G28830,
UXS1, NAC047, AT3G30281, SUS1, AT1G78800, AT2G04680, AT5G18550, AT3G30250, LRB3, EMF1, AT3G42390, ERD10, AT1G17630, AT1G23250, AT2G40600, AT1G02391, AT3G10439, AT5G67340, UMAMIT17, AT5G18710, AT3G13010, AT3G25870, AT5G57570, PUX2, AT2G36695,
AT5G66000, LACS9, AT3G53320, BGLU7, QWRF2, AT3G29060, AT1G72160, MURE, AT2G01240, AT5G23989, AT5G20820, AT4G36010, AT5G45730, PUB4, AT5G56850, FLA17, CYP705A23, RIC7, AT5G11650, APC2, LBD11, AT4G19970, AT4G33820, CHR1, AT2G38550,
MEE59, FEZ, AT2G06025, RR1, AT3G12730, AT4G39560, XTH32, AT3G57220, AT4G04692, AT1G71360, ORC5, AT3G60810, AT1G65485, AT5G39730, AT4G09420, AT4G36150, AT5G46720, AT3G52030, CYP78A5, AT2G17064, AT4G28070, LACS3, AT1G58400, POM1, AT3G27770,
LOV1, TPPF, AT1G15480, AT4G25030, AT4G21366, PELPK2, AT1G65130, iqd21, AT5G18360, ERD4, WAVH1, delta-ADR, AT5G12410, TRY, PRA1.E, UBP20, AT1G29140, UGT73B1, AT2G40480, AT2G30050, GLIP2, AT5G55070, AT2G31005, AT1G66190, AT1G76640,
Y14, GLIP5, AT4G17990, NTT, MIR399b, BAT1, HPY2, PUB9, LTP6, AT4G29690, AT3G61300, NDPK2, AT1G30130, AT2G05812, AT5G67020, FAS2, CRK, PNT1, AT2G02700, MIR858a, AT2G39540, AT5G27810, KUP9, KNAT3, AT4G27875,
CR4, AT2G30230, OBE1, AT5G58150, AT2G26340, AT3G57470, AT2G32970, PRAF1, AT1G55380, SBT3.5, SRS7, AT1G04680, GAMMA-H2AX, AT3G11760, AT4G26980, WRKY40, AT5G55580, AT4G20210, AT2G40400, AAP5, AT5G11840, RL6, AT4G36610, AT4G22066, AT3G20390,
AT5G02540, CRCK2, AT1G58170, CYCB2;3, NRAMP6, AT5G50010, RCD1, AT5G19100, RS31a, SIK1, AT1G15825, AT3G25990, AT1G50880, BAM1, FUT4, PDX1.1, AT5G09540, CYP76C7, AT4G05586, BBD1, AT2G32520, TOE3, AT2G23118, AT2G09800, NADP-ME4,
GATA6, HAI2, CDKC2, AT1G52000, AT5G37620, ABCG39, AT4G18900, AT5G22100, AT5G09710, AT2G13300, AT3G04500, DGR2, AT3G27200, AT1G20680, AT3G06640, AT1G21580, AT3G57120, AT3G62010, AT1G22670, DCP2, AT3G18282, AT4G17310, AT4G34760, AT1G79030, AT1G50603,
AT1G73810, AT2G19806, AT2G46940, GRP16, AT1G14580, MAKR5, HB16, ABI1, AT1G75860, AT4G33070, AT3G60410, CYP96A12, AT3G31425, AT1G34044, IPT2, AT4G32640, AT2G33850, BCA3, Phox1, AT2G02960, AT5G07030, AT5G15610, AT2G19850, AT1G63340, ROC5,
AT1G21550, AT1G11265, CSLD3, UCC3, RACK1C_AT, AT4G29560, MAP70-2, AT3G48950, AT1G07840, AT1G27180, AT1G50660, APL2, AT2G42990, WRKY75, AT5G09975, AT1G76670, CINV2, AT1G47317, AT3G06070, AT1G75760, AT1G75050, PP2C52, G2484-1, RLP50, GAUT11,
ERF1, AT2G39710, AT5G41810, AT5G66755, AT1G67920, AT1G28630, AT5G57181, AT4G17440, AT4G02420, MCT1, AT4G14250, CHX6A, AT1G80780, AT5G47660, AT5G05750, 4CL3, AT4G36440, RPL, MAPKKK18, AT1G30700, AT5G19025, AT1G68080, AT4G34540, AT1G33270, NIC3,
AT1G30350, AT2G36200, NHD1, AT1G14170, AT5G44900, AT1G27890, MYB61, ERD1, AT1G33030, AT2G02620, ZEU1, AT2G43018, emb1473, AT1G11850, AT5G38340, LGT9, PHOS34, TPR12, AT5G19500, AT1G22470, AT3G52561, AT5G19570, TPS10, mtLPD2, AP4.3A,
AT1G62975, AT1G67856, AT1G68220, MGT10, AT1G80130, AT3G59150, AT1G30090, AT1G23074, AT5G23027, AT4G38545, HGO, AT1G67950, OCT5, AT5G65880, AT1G05170, AT2G04930, MES10, WRKY19, AT2G14830, AT1G08280, AT2G18010, AT3G10510, MYB26, MEE5, AT3G53965,
SOS2, GDU6, emb1187, AT5G18430, AT5G09620, AT1G24577, ENODL4, AT1G12390, AT3G52110, AT1G30020, AT3G62725, AT2G37980, AT1G01130, CRF1, AT1G25240, AT1G03022, AT5G62910, AT1G80580, SUN2, FKBP13, AT2G48090, MUB5, PUP19, AT1G34340, AT3G57880,
AT1G26911, AT4G00872, AT4G08949, NADK2, CDEF1, AT1G29790, AT2G39650, AT2G42700, ABCB13, UGT74F1, AT4G02660, CYP71B10, AT5G39590, ILR2, AT5G06440, AT3G62590, IDL2, AT2G04900, AT2G21830, CYP71A21, AT4G17200, AT3G24927, HPR, AT5G59080, AT3G01560,
AT4G11670, RLK902, AT3G05835, AT1G14810, AT1G08530, PnsL4, PSD2, AT1G73350, AT5G49138, FRUCT5, AT5G48750, AT4G12065, AT1G77500, MYBC1, AT1G72120, AT4G15940, AT1G66870, AT5G06380, AT4G12825, AT5G51380, AT1G74840, RLP15, CAO, PDK, SAUR29,
AT3G58630, AT1G58007, AT5G63960, AT2G11440, MDAR6, AT5G45880, AT5G09430, BME3, AT1G28080, VGT1, AT4G13860, AT3G48120, AT3G53850, AT3G50430, LTI78, AT2G01034, CCT2, AT4G03260, AT3G13040, WRKY11, AT2G43445, AT5G56020, AT1G35430, ABCG27, CYP705A15,
EXPA7, NRPB7, AT5G44080, MYA2, TCP-1, PSBR, AT1G52710, AT3G26800, AT1G17360, AT2G47640, AT5G22660, MYB12, EXPB5, RECA2, AT5G40348, AT5G25040, SUE4, BON2, AT5G19640, AT1G19230, ENODL5, AT3G20150, MYB58, AT1G13470, AT5G49170,
AT1G55450, AT1G66460, ECT6, AT1G62480, MAGO, AT5G41900, VSR4, NRT2:1, AT3G52490, AT5G59250, AT1G28390, HRD, AT3G19690, RIC6, AT5G05510, AT5G07140, AT3G03440, BGAL14, KIN1, AT2G21990, LFR, RHL1, AT3G04970, AT3G25577, AT2G29654,
AT1G48610, AT2G36632, AT3G49645, GPAT3, ARF19, CML41, EDA36, XT2, AT4G37295, AT4G12290, PLA-I{gamma}1, AT1G05740, AT3G44710, TBL45, ZFN3, AT4G08580, UBP1B, AT2G46300, SPK1, AT2G22340, COL4, AT5G44530, AT5G51920, AT1G68907, AT2G30990,
CLE27, AT5G58090, SAUR21, AT3G04660, AT3G22142, AT2G14840, WRKY57, AT1G68330, CYN, EMB1303, AT3G57310, AT3G46186, AT1G20500, CKX7, AT4G03010, ATML1, AT1G23770, AT1G77330, ACHT4, AT3G17430, AT3G60961, UGD2, GLY3, AT5G57123, NAC074,
AT4G10820, AT2G38870, AT4G30370, MIR168b, AT2G27310, AT1G34110, AT1G20270, AT5G67170, GSA1, AT2G19000, LON4, AT5G49560, AT1G27100, AT1G15620, SERPIN1, AT5G26110, UGT75B1, AT3G59110, AT5G46730, AT1G63080, AT5G13210, SCL3, UBC26, AT5G17700, MAPKKK20,
VPS34, FAD7, MIND, ML5, AT3G18170, AT1G77780, AT1G71980, PUM24, WNK1, AT4G19380, AT2G46600, AT1G21475, LURE1.2, AT5G13970, AT1G78780, AT5G54550, AT3G05640, AT5G11027, FACT, AOX2, IQD20, SGT, AMY1, ITPK4, AT1G19110,
AT2G21130, TPR3, AT2G02061, AT1G32860, VEL1, BR6OX2, HSFB2A, AT3G04040, AT3G45220, AT3G06778, ABCA7, AT2G17940, PLDGAMMA1, RALFL34, AT1G55915, AT2G43700, AT1G76920, EMB3011, AT3G09385, UBP12, AT5G08390, AT2G38480, AT3G50650, AT1G33510, JRG21,
APG12B, AT5G08200, WRKY48, AT5G57750, AT1G02305, AT5G14495, NSP3, DJ1B, SPT16, AT2G33760, AT1G74440, TIR1, AT3G43825, AT1G01990, AT4G10130, AT5G25360, LECRKA4.1, AT5G48790, AFP2, MYB96, AT1G05030, AT5G08320, AT5G35870, AT2G06045, 4CL2,
AT5G60470, PLPB, NAC083, SIB1, AT4G02310, TPS12, RKF3, MLO4, AT3G49640, AT1G58070, ULT2, AT3G05170, AT3G55760, AT2G41090, MES5, AT4G22635, AT1G66130, AT3G14320, AT2G45220, SWEETIE, PUB23, CRD1, BEL10, AT5G61560, AT3G13510,
AT4G16490, AT5G47030, AT1G77765, AT5G24340, AT3G29660, CPR1, AT1G34580, AT1G67340, AT5G49580, AT5G10110, RKL1, BUBR1, AT5G15400, CAX7, AT5G65300, AT5G25840, AT2G24370, AT1G27210, IBH1, AT2G38260, AT1G76870, DIC3, AT1G22980, MUR4, AT1G12650,
AT2G05770, At1g78690p, WRKY54, AT5G44060, ABCA9, AT2G35920, MAKR2, AT3G56140, AT4G29905, PLAT2, AT4G12005, AT2G47890, AT4G11745, AT2G14793, AUG1, AT1G49500, AT4G14530, RABH1d, AT4G35110, AT5G22840, PEX5, MYB33, CAM5, RABH1a, AT4G16267,
GTC2, NSI, AT1G67900, AT1G44830, AT5G09210, AT3G44630, AT1G18900, PMT5, GATA2, AVP1, AT1G60380, COX6B, LHT2, AT1G06340, AT2G27385, AT4G01490, AT3G50230, AT5G66650, AT2G25355, WOX7, AT4G24880, CYCP1;1, AT2G31018, AT2G12400, AT2G25625,
AT1G69080, BGLU14, SCO3, AT4G16790, CYP76C2, MPK20, MC1, AT1G52347, AT3G26590, ALDH5F1, AMK2, AT3G27230, TTL3, AT1G68250, AT5G51910, EXPA15, AT3G53040, SVR7, AT1G73860, AT5G24830, AT5G19250, AT3G30841, AT5G16100, AT4G37660, AT4G24060,
AT4G22290, AT2G22080, eIF6A, AT3G55840, AT1G14990, AT1G19025, EMB2719, ARAC1, AT1G55750, AT3G27800, AT3G57620, AT4G12750, chx28, UNE17, AT3G57750, AT1G12930, BPC6, AT5G62350, MSR2, MEE4, AT2G41930, AT5G19172, AT3G43315, SK41, SPPL4,
AT3G15570, BZIP9, VSR2, AT5G42050, AT1G64180, AT5G60580, AT3G01490, APRL5, AT4G03230, MSH3, CYP78A8, AT1G46192, AT3G09540, AT4G18220, AT3G09870, AT5G56865, AT5G16040, CYP71B21, AT5G48140, AT2G33847, AT1G11120, AT2G41473, CKX5, AT2G43800, GLR2.7,
AT5G14230, AT5G39970, AT5G23903, LARP6a, AT1G04171, VPS26A, AT1G48120, AT5G08391, AT5G54700, AT4G29070, AT5G23850, AT4G03500, AT2G28400, TBL24, AT5G18940, AT2G18193, AT2G34240, AAP6, AT3G30200, AT2G40460, A/N-InvF, AT5G56560, AT3G03726, IPT3, AT2G41451,
AT1G24210, MST1, AT5G08075, AT1G07650, SMT1, AT1G12180, LACS2, FER, mtACP3, AT3G09032, ROPGEF2, AT1G70944, GDU4, UGT87A2, AT1G76590, AT5G19257, HB-12, SHY2, MYB65, UBC6, sks15, SRO5, AT1G34575, AT1G71850, PLC5,
AT3G21620, GATL2, AGP16, AT5G13200, LRX2, AT5G43400, AT2G42900, AT5G15820, AT1G24265, AT5G57400, VIK, AT2G24310, GATL3, AT1G31790, AT3G03990, AT2G18150, AT4G12360, AT3G16800, BGAL5, RLM3, MES7, AT5G39570, AT5G38790, AT1G20460, AT3G28350
